Organism: Homo sapiens
Source: Harmonizome dataset GeneRIF Biological Term Annotations
Set type: biological term
Association: gene-biological term associations from literature-supported statements describing functions of genes
Measurement: association by literature curation

Genes (7):
FLG IFNG IRF2 IRF3 IRF7 STAT6 TSLP

Set: herpeticum
